Organism: Homo sapiens
Source: ChEA3, Enrichr query co-occurrence library
Content: the 300 genes that most often appear with the factor in gene lists submitted for enrichment analysis

Co-occurring genes (292):
BARHL2, SLC6A2, CACNA1A, EN1, LHX5, LHX2, GBX2, EN2, INSM1, PAX2, PITX2, UNCX, LMX1B, GSX2, FOXB1, ONECUT2, LHX1, SALL3, BARHL1, MSX1, ZIC4, DMRTA2, ZIC1, OSER1, SOX1,
AURKB, OLIG2, LPAR1, POU3F1, EOMES, FOXG1, PAX7, CHD6, BARX1, IRX1, POU4F1, PAX6, DLX1, PTF1A, DLX2, FOXD3, NR2F2, POU4F2, FEZF2, NEUROG2, ONECUT1, OLIG3, LGALSL, CDK5R2, TLX3,
FOXA1, OTP, HMX1, PAX5, SKOR1, NR5A1, OTX2, MAFB, DBX1, DPP6, BHLHE40, PAX3, LHX9, NR2E1, FOXD1, ALX4, EVX1, HAND1, HIC1, SIX3, LBX1, POU3F3, POU3F2, OTX1, VAX1,
FOXC2, IRX2, PAX1, TINAGL1, CBLN1, BHLHE23, SHOX2, PCDH8, SIM2, LMX1A, NPTX2, HMX3, TLX1, GATA3, EGR2, GSC, LHX3, ASCL1, ZIC2, POU4F3, CYP26A1, LHFPL3, EGR4, NEUROG1, GATA4,
LHX8, SOX14, HOOK2, EMX2, RFX4, MOCOS, EBF3, PRDM13, PAX9, SOX11, HOXC13, LHX4, GAD1, HOXD11, TAL1, CYP26B1, SP8, NEUROD1, IRX3, FOXF2, FOXC1, PLPPR3, NPAS4, HOXD9, MNX1,
NXPH1, TFAP2A, PDHX, SALL1, NEUROD2, FEV, MECOM, PDGFRA, HHAT, GFI1, ATF3, FOXA2, TBX15, NPPC, DLX6, TBX4, SLC32A1, GRIK3, BMP7, SIX6, MSX2, TBXT, LHX6, AJAP1, TBX2,
GRID1, EBF1, SIX2, PHOX2B, GATA2, NRN1, EGR1, FGFR2, EFNA2, WNT7B, HOXD10, PRKRA, VGF, FOXQ1, ISL1, HOXC4, DLX5, HOXB13, DMRT3, HOXD8, ISL2, SEZ6, ID4, SOX21, SOX2,
PRDM16, CDX2, OLIG1, SOX17, BDNF, TBX5, CRMP1, EGFR, DLX3, EBF2, ACTA1, HOXB9, TWIST1, VSX2, IRX4, PITX1, CDH22, HOXD12, FZD9, HMX2, BCL11A, NR5A2, FZD10, EMX1, WT1,
EYA2, TBX3, GRM8, HOXC8, TFAP2C, IRF8, SOX3, CELF4, MYOD1, NFATC1, NR4A2, TBX18, UBA2, NFIA, HES5, PXDN, SHH, IGF2, FLI1, SIM1, GLI2, ASIC2, SOX9, RBFOX1, HSPB1,
ZFHX3, HOXC10, PROX1, PRMT8, ONECUT3, EGR3, TFAP2B, EVX2, SFRP1, HOXD13, HOXD1, CCN1, MEIS1, PCDH1, SP9, MRTFA, ELAVL2, TBX20, NTN1, ADCYAP1, FOXF1, LRIG1, BHLHE22, DLGAP2, CPLX2,
GATD3, GPRIN1, BCAN, HOXA10, LMO1, SIX1, NEFM, C1QL2, GABRB3, ASCL2, DHX15, CACNA1B, GAD2, TAC1, BARX2, MYB, HOXC9, CBLN4, EPHB1, MYC, TBX1, HAND2, WNT3, WNT3A, CELSR1,
ECEL1, MEIS2, TBR1, HOXA2, SOX6, NFIX, ZIC5, HNF1B, FOS, CUX2, HOXA5, BCL11B, ESRRG, NRARP, ANK1, HOXB6, HOXB7

Transcription factor: GSX1 (GS homeobox 1)
